Organism: Saccharomyces cerevisiae
Source: YeastCyc, ConsensusPathDB

Genes (3):
DPM1, PMI40, SEC53

Pathway: dolichyl phosphate D-mannose biosynthesis
